Organism: Mus musculus
Source: Enrichr library MGI Mammalian Phenotype 2017
Set type: genes associated with a phenotype

Genes (10):
Clock, Ddx20, Eef2k, Gabbr1, Gnrhr, Lep, Prl, Rora, Sry, Tnf

Set: MP:0009017 prolonged estrus
